# LINSIDOMINE

Organism: Homo sapiens
Source: Probes & Drugs

Targets (12):
- ALDH1A1 (aldehyde dehydrogenase 1 family member A1): biochemical pActivity 4.4
- ALOX15 (arachidonate 15-lipoxygenase): biochemical pActivity 4.8
- APEX1 (apurinic/apyrimidinic endodeoxyribonuclease 1): biochemical pActivity 4.4
- CHRM1 (cholinergic receptor muscarinic 1): biochemical pActivity 7.1
- CYP2C19 (cytochrome P450 family 2 subfamily C member 19): biochemical pActivity 4.6
- CYP2C9 (cytochrome P450 family 2 subfamily C member 9): biochemical pActivity 4.5
- CYP2D6 (cytochrome P450 family 2 subfamily D member 6 (gene/pseudogene)): biochemical pActivity 5.0
- HSD17B10 (hydroxysteroid 17-beta dehydrogenase 10): biochemical pActivity 5.2
- LEF: biochemical pActivity 4.9
- MAPT (microtubule associated protein tau): biochemical pActivity 4.93
- POLB (DNA polymerase beta): biochemical pActivity 4.75
- TGR: biochemical pActivity 4.65
